tRNA (guanine(37)-N1)-methyltransferase activity
Danio rerio, Gene Ontology annotations

Catalysis of the reaction: S-adenosyl-L-methionine + guanine(37) in tRNA = N(1)-methylguanine(37) in tRNA + S-adenosyl-L-homocysteine.

Identifier: GO:0052906
Synonyms: tRNA (guanine(37)-N(1))-methyltransferase activity; tRNA (guanosine(37)-N(1))-methyltransferase activity; tRNA (guanosine(37)-N1-)-methyltransferase activity
Parent terms: is a tRNA (guanine) methyltransferase activity
Aspect: molecular function
Evidence codes: IEA electronic annotation

Genes annotated directly (1):
- trmt5 (tRNA methyltransferase 5): enables, IEA
